Compound: Metoclopramide hydrochloride
Species: Homo sapiens
Database: DSigDB
Evidence: approved drug, PubChem bioassay activity

Targets (3):
- DRD2 (dopamine receptor D2)
- ESR2 (estrogen receptor 2)
- DRD3 (dopamine receptor D3)
